GO term: nucleoside phosphate catabolic process
Species: Sus scrofa
Database: Gene Ontology annotations
Description: The chemical reactions and pathways resulting in the breakdown of a nucleoside phosphate.
Identifier: GO:1901292
Synonyms: nucleoside phosphate breakdown; nucleoside phosphate catabolism; nucleoside phosphate degradation
Parent terms: is a nucleoside phosphate metabolic process; is a nucleobase-containing compound catabolic process; is a organophosphate catabolic process
Child terms with annotated genes: nucleoside monophosphate catabolic process (16); nucleoside diphosphate catabolic process (37); purine nucleoside triphosphate catabolic process (3); pyrimidine nucleoside triphosphate catabolic process (3); nucleotide catabolic process (74); ribonucleoside triphosphate catabolic process (6); coenzyme A catabolic process (4); fatty-acyl-CoA catabolic process (6); acetyl-CoA catabolic process (3); succinyl-CoA catabolic process (3); malonyl-CoA catabolic process (4)
Aspect: biological process
Evidence codes: IEA electronic annotation

Genes annotated directly (1):
- NUDT15 (nudix hydrolase 15): involved in, IEA

Further genes annotated to more specific terms (87):
- ABCD1 (ATP binding cassette subfamily D member 1)
- ACAT1 (acetyl-CoA acetyltransferase 1)
- ADA (adenosine deaminase)
- ADPGK (ADP dependent glucokinase)
- ALDOA (aldolase, fructose-bisphosphate A)
- ALDOB (aldolase, fructose-bisphosphate B)
- ALDOC (aldolase, fructose-bisphosphate C)
- BPGM (bisphosphoglycerate mutase)
- CDA (cytidine deaminase)
- CNP (2',3'-cyclic nucleotide 3' phosphodiesterase)
- DCTPP1 (dCTP pyrophosphatase 1)
- DNPH1 (2'-deoxynucleoside 5'-phosphate N-hydrolase 1)
- DPYD (dihydropyrimidine dehydrogenase)
- DPYS (dihydropyrimidinase)
- DUT (deoxyuridine triphosphatase)
- ENO1 (enolase 1)
- ENO2 (enolase 2)
- ENO3 (enolase 3)
- ENO4 (enolase 4)
- ENTPD1 (ectonucleoside triphosphate diphosphohydrolase 1)
- ENTPD2 (ectonucleoside triphosphate diphosphohydrolase 2)
- ENTPD3 (ectonucleoside triphosphate diphosphohydrolase 3)
- ENTPD4 (ectonucleoside triphosphate diphosphohydrolase 4)
- ENTPD6 (ectonucleoside triphosphate diphosphohydrolase 6)
- ENTPD7 (ectonucleoside triphosphate diphosphohydrolase 7)
- ENTPD8 (ectonucleoside triphosphate diphosphohydrolase 8)
- F1RUK3
- FITM2 (fat storage inducing transmembrane protein 2)
- GAPDH (glyceraldehyde-3-phosphate dehydrogenase)
- GAPDHS (glyceraldehyde-3-phosphate dehydrogenase, spermatogenic)
- GDA (guanine deaminase)
- GPI (glucose-6-phosphate isomerase)
- HDDC2 (HD domain containing 2)
- HINT1 (histidine triad nucleotide binding protein 1)
- HK1 (hexokinase 1)
- HK2 (hexokinase 2)
- HK3 (hexokinase 3)
- HKDC1 (hexokinase domain containing 1)
- HPRT1 (hypoxanthine phosphoribosyltransferase 1)
- ITPA (inosine triphosphatase)
- MLYCD (malonyl-CoA decarboxylase)
- MMUT (methylmalonyl-CoA mutase)
- NME1 (NME/NM23 nucleoside diphosphate kinase 1)
- NNMT (nicotinamide N-methyltransferase)
- NT5C (5', 3'-nucleotidase, cytosolic)
- NT5C1A (5'-nucleotidase, cytosolic IA)
- NT5C1B (5'-nucleotidase, cytosolic IB)
- NT5C2 (5'-nucleotidase, cytosolic II)
- NT5DC4 (5'-nucleotidase domain containing 4)
- NT5E (5'-nucleotidase ecto)
- NT5M (5',3'-nucleotidase, mitochondrial)
- NUDT12 (nudix hydrolase 12)
- NUDT17 (nudix hydrolase 17)
- NUDT18 (nudix hydrolase 18)
- NUDT19 (nudix hydrolase 19)
- NUDT4 (nudix hydrolase 4)
- NUDT7 (nudix hydrolase 7)
- NUDT8 (nudix hydrolase 8)
- PARP14 (poly(ADP-ribose) polymerase family member 14)
- PDE2A (phosphodiesterase 2A)
- PDE4A (phosphodiesterase 4A)
- PDE4B (phosphodiesterase 4B)
- PDE4C (phosphodiesterase 4C)
- PDE4D (phosphodiesterase 4D)
- PDE8A (phosphodiesterase 8A)
- PDE8B (phosphodiesterase 8B)
- PDE9A (phosphodiesterase 9A)
- PFKFB2 (6-phosphofructo-2-kinase/fructose-2,6-biphosphatase 2)
- PFKL (phosphofructokinase, liver type)
- PFKM (phosphofructokinase, muscle)
- PFKP (phosphofructokinase, platelet)
- PGAM1 (phosphoglycerate mutase 1)
- PGAM2 (phosphoglycerate mutase 2)
- PGK1 (phosphoglycerate kinase 1)
- PGK2 (phosphoglycerate kinase 2)
- PKLR (pyruvate kinase L/R)
- PKM (pyruvate kinase M1/2)
- SAMHD1 (SAM and HD domain containing deoxynucleoside triphosphate triphosphohydrolase 1)
- SARM1 (sterile alpha and TIR motif containing 1)
- TPI1 (triosephosphate isomerase 1)
- UCP2 (uncoupling protein 2)
- UPP1 (uridine phosphorylase 1)
- UPP2 (uridine phosphorylase 2)
- URAD (ureidoimidazoline (2-oxo-4-hydroxy-4-carboxy-5-) decarboxylase)
- VCP (valosin containing protein)
- VNN1 (vanin 1)
- XDH (xanthine dehydrogenase)
